# lipoprotein lipase activity

Organism: Danio rerio
Source: Gene Ontology annotations
Aspect: molecular function
Evidence codes: IBA biological aspect of ancestor; IEA electronic annotation; IMP mutant phenotype

Catalysis of the reaction: triacylglycerol + H2O = diacylglycerol + a carboxylate, where the triacylglycerol is part of a lipoprotein. May also hydrolyze diacylglycerol and phospholipids present in lipoproteins.

Genes annotated directly (3):
- dagla (diacylglycerol lipase, alpha): enables, IMP PMID:27623930
- lpl2a (lipoprotein lipase 2 a): enables, IEA; IBA
- lplb (lipoprotein lipase b): enables, IEA; IBA

Identifier: GO:0004465
Parent terms: is a triacylglycerol lipase activity
